saccharopinuria pathway
Rattus norvegicus, Rat Genome Database Pathway Ontology annotations

Saccharopinuria, also known as hyperlysinemia type II, is an autosomal recessive condition due to alteration in metabolic pathways of lysine and its derivatives.

Identifier: PW:0001703
Synonyms: alpha-aminoadipic semialdehyde synthase deficiency pathway; hyperlysinemia type II pathway; saccharopine dehydrogenase deficiency pathway; saccharopinuria disease pathway
Parent terms: is a hyperlysinemia pathway
Evidence codes: ISO sequence orthology

Genes annotated directly: ISO from SMPDB (13):
Slc25a2, Gcdh, Dhtkd1, Aldh7a1, Dld, Pipox, Acat1, Hadh, Slc7a2, Aadat, Aass, Echs1, Dlst
